Gene list: increased gland tumor incidence
Species: Mus musculus (genes given as human orthologs)
Database: Harmonizome dataset MPO Gene-Phenotype Associations
Description: greater than the expected number of tumors originating in a gland in a given population in a given time period (Mammalian Phenotype Ontology, MP_0010288)
Link: http://www.informatics.jax.org/searches/Phat.cgi?id=MP:0010288
Set type: phenotype
Association: gene-phenotype associations from phenotyping studies of knockout mice
Measurement: association by various assays depending on phenotype

Genes (117):
- HELQ (helicase, POLQ like)
- ACTB (actin beta)
- SPI1 (Spi-1 proto-oncogene)
- TOM1L2 (target of myb1 like 2 membrane trafficking protein)
- SKIL (SKI like proto-oncogene)
- PINX1 (PIN2 (TERF1) interacting telomerase inhibitor 1)
- BECN1 (beclin 1)
- SIRT2 (sirtuin 2)
- RNF8 (ring finger protein 8)
- EPM2A (EPM2A glucan phosphatase, laforin)
- ATM (ATM serine/threonine kinase)
- PRLR (prolactin receptor)
- PTEN (phosphatase and tensin homolog)
- PRL (prolactin)
- MTF1 (metal regulatory transcription factor 1)
- H2AX (H2A.X variant histone)
- STK3 (serine/threonine kinase 3)
- LATS1 (large tumor suppressor kinase 1)
- BHLHA15 (basic helix-loop-helix family member a15)
- GPX7 (glutathione peroxidase 7)
- TRIM62 (tripartite motif containing 62)
- CDKN1B (cyclin dependent kinase inhibitor 1B)
- CAV1 (caveolin 1)
- SPTBN1 (spectrin beta, non-erythrocytic 1)
- DND1 (DND microRNA-mediated repression inhibitor 1)
- PPARD (peroxisome proliferator activated receptor delta)
- TNK1 (tyrosine kinase non receptor 1)
- DKC1 (dyskerin pseudouridine synthase 1)
- TCF3 (transcription factor 3)
- TCF7 (transcription factor 7)
- MEN1 (menin 1)
- LIG4 (DNA ligase 4)
- CDKN2C (cyclin dependent kinase inhibitor 2C)
- RAD50 (RAD50 double strand break repair protein)
- TP53BP2 (tumor protein p53 binding protein 2)
- CHD2 (chromodomain helicase DNA binding protein 2)
- TP73 (tumor protein p73)
- AIP (AHR interacting HSP90 co-chaperone)
- FSHR (follicle stimulating hormone receptor)
- HPRT1 (hypoxanthine phosphoribosyltransferase 1)
- UIMC1 (ubiquitin interaction motif containing 1)
- NDRG1 (N-myc downstream regulated 1)
- BRCA2 (BRCA2 DNA repair associated)
- AMHR2 (anti-Mullerian hormone receptor type 2)
- PRDX1 (peroxiredoxin 1)
- COP1 (COP1 E3 ubiquitin ligase)
- HRAS (HRas proto-oncogene, GTPase)
- SRPX (sushi repeat containing protein X-linked)
- PER2 (period circadian regulator 2)
- S100A4 (S100 calcium binding protein A4)
- APC (APC regulator of Wnt signaling pathway)
- IKZF1 (IKAROS family zinc finger 1)
- PCSK6 (proprotein convertase subtilisin/kexin type 6)
- FZR1 (fizzy and cell division cycle 20 related 1)
- HIC1 (HIC ZBTB transcriptional repressor 1)
- PMS2 (PMS1 homolog 2, mismatch repair system component)
- HACE1 (HECT domain and ankyrin repeat containing E3 ubiquitin protein ligase 1)
- MET (MET proto-oncogene, receptor tyrosine kinase)
- FBXO4 (F-box protein 4)
- PRF1 (perforin 1)
- RC3H1 (ring finger and CCCH-type domains 1)
- ZFHX3 (zinc finger homeobox 3)
- AR (androgen receptor)
- LZTS1 (leucine zipper tumor suppressor 1)
- ETV6 (ETS variant transcription factor 6)
- PRDM2 (PR/SET domain 2)
- PRKDC (protein kinase, DNA-activated, catalytic subunit)
- ZEB1 (zinc finger E-box binding homeobox 1)
- MDM2 (MDM2 proto-oncogene)
- KRAS (KRas proto-oncogene, GTPase)
- MCM4 (minichromosome maintenance complex component 4)
- DRD2 (dopamine receptor D2)
- ATAD5 (ATPase family AAA domain containing 5)
- TP53 (tumor protein p53)
- NF2 (NF2, moesin-ezrin-radixin like (MERLIN) tumor suppressor)
- RUNX1 (RUNX family transcription factor 1)
- SAV1 (salvador family WW domain containing protein 1)
- XRCC6 (X-ray repair cross complementing 6)
- TP53BP1 (tumor protein p53 binding protein 1)
- MLH1 (mutL homolog 1)
- NBN (nibrin)
- CUL9 (cullin 9)
- CDKN2A (cyclin dependent kinase inhibitor 2A)
- INHA (inhibin subunit alpha)
- HMGN1 (high mobility group nucleosome binding domain 1)
- HTATIP2 (HIV-1 Tat interactive protein 2)
- E2F1 (E2F transcription factor 1)
- CDKN1A (cyclin dependent kinase inhibitor 1A)
- MCM8 (minichromosome maintenance 8 homologous recombination repair factor)
- FOXO3 (forkhead box O3)
- MGMT (O-6-methylguanine-DNA methyltransferase)
- GON4L (gon-4 like)
- RINT1 (RAD50 interactor 1)
- MSMB (microseminoprotein beta)
- POMC (proopiomelanocortin)
- SF1 (splicing factor 1)
- RET (ret proto-oncogene)
- SMAD4 (SMAD family member 4)
- DCLRE1A (DNA cross-link repair 1A)
- KITLG (KIT ligand)
- MCM2 (minichromosome maintenance complex component 2)
- THRB (thyroid hormone receptor beta)
- MCM9 (minichromosome maintenance 9 homologous recombination repair factor)
- NF1 (neurofibromin 1)
- ACP3 (acid phosphatase 3)
- BRCA1 (BRCA1 DNA repair associated)
- PRKAR1A (protein kinase cAMP-dependent type I regulatory subunit alpha)
- EAF2 (ELL associated factor 2)
- EGR1 (early growth response 1)
- NR0B1 (nuclear receptor subfamily 0 group B member 1)
- BMF (Bcl2 modifying factor)
- POLD1 (DNA polymerase delta 1, catalytic subunit)
- RB1 (RB transcriptional corepressor 1)
- MSH2 (mutS homolog 2)
- NKX3-1 (NK3 homeobox 1)
- IFNG (interferon gamma)
- BRAF (B-Raf proto-oncogene, serine/threonine kinase)
